Organism: Gallus gallus
Source: Gene Ontology annotations
Aspect: biological process
Evidence codes: IEA electronic annotation

Genes annotated directly (3):
- SLC15A1 (solute carrier family 15 member 1): involved in, IEA
- SLC15A2 (solute carrier family 15 member 2): involved in, IEA
- SLC15A4 (solute carrier family 15 member 4): involved in, IEA

Further genes annotated to more specific terms (10):
SLC25A39, MFSD1, ABCB9, MGST1, SLC25A40, TAP2, ABCB10, ABCC5, ABCC1, SLC9A3R1

GO term: oligopeptide transport
The directed movement of oligopeptides into, out of or within a cell, or between cells, by means of some agent such as a transporter or pore. Oligopeptides are molecules that contain a small number (2 to 20) of amino-acid residues connected by peptide linkages.
Identifier: GO:0006857
Parent terms: is a peptide transport; is a nitrogen compound transport
Child terms with annotated genes: oligopeptide transmembrane transport (11); dipeptide transport (3); tripeptide transport (6)
